Organism: Homo sapiens
Source: Harmonizome dataset HMDB Metabolites of Enzymes
Set type: metabolite
Association: protein-metabolite associations by manual literature curation
Measurement: association by literature curation

Genes (34):
- DGAT2 (diacylglycerol O-acyltransferase 2)
- PNLIPRP2 (pancreatic lipase related protein 2 (gene/pseudogene))
- LIPF (lipase F, gastric type)
- APOA4 (apolipoprotein A4)
- LIPE (lipase E, hormone sensitive type)
- MTTP (microsomal triglyceride transfer protein)
- MOGAT1 (monoacylglycerol O-acyltransferase 1)
- CES1 (carboxylesterase 1)
- LIPA (lipase A, lysosomal acid type)
- CETP (cholesteryl ester transfer protein)
- APOC3 (apolipoprotein C3)
- LIPC (lipase C, hepatic type)
- APOA5 (apolipoprotein A5)
- CPT1A (carnitine palmitoyltransferase 1A)
- APOB (apolipoprotein B)
- APOE (apolipoprotein E)
- LPL (lipoprotein lipase)
- SLC27A1 (solute carrier family 27 member 1)
- MGLL (monoglyceride lipase)
- PNLIPRP1 (pancreatic lipase related protein 1)
- CD36 (CD36 molecule (CD36 blood group))
- CEL (carboxyl ester lipase)
- PNPLA3 (patatin like domain 3, 1-acylglycerol-3-phosphate O-acyltransferase)
- CPT1B (carnitine palmitoyltransferase 1B)
- PNPLA4 (patatin like domain 4, phospholipase and triacylglycerol lipase)
- LIPG (lipase G, endothelial type)
- PLB1 (phospholipase B1)
- APOA1 (apolipoprotein A1)
- MOGAT3 (monoacylglycerol O-acyltransferase 3)
- P4HB (prolyl 4-hydroxylase subunit beta)
- CPT2 (carnitine palmitoyltransferase 2)
- DGAT1 (diacylglycerol O-acyltransferase 1)
- MOGAT2 (monoacylglycerol O-acyltransferase 2)
- PNLIP (pancreatic lipase)

Gene list: TG(15:0/20:5(5Z,8Z,11Z,14Z,17Z)/20:5(5Z,8Z,11Z,14Z,17Z))
Link: http://www.hmdb.ca/metabolites/HMDB43739
